inositol 1,4,5 trisphosphate binding
Dictyostelium discoideum, Gene Ontology annotations

Binding to inositol 1,4,5 trisphosphate.

Identifier: GO:0070679
Synonyms: InsP3 binding; IP3 binding
Parent terms: is a anion binding; is a alcohol binding
Aspect: molecular function
Evidence codes: IEA electronic annotation

Genes annotated directly (1):
- iplA (Ca2+ channel): enables, IEA
